# adrenal gland

Organism: Sus scrofa
Source: TISSUES (Jensen lab), knowledge channel; confidence from 1 to 5
Aspect: BrendaTissueOBO

Either of a pair of complex endocrine organs near the anterior medial border of the kidney consisting of a mesodermal cortex that produces glucocorticoid, mineralocorticoid, and androgenic hormones and an ectodermal medulla that produces epinephrine and norepinephrine.

Genes annotated directly: confidence 4, UniProtKB-RC (5):
CYP17A1 CYP21A1 LOC110260194 NR0B1 TSPO

Further genes annotated to more specific terms (4):
- CHGB (chromogranin B)
- GAL (galanin and GMAP prepropeptide)
- ADM (adrenomedullin)
- CYB561 (cytochrome b561)

Identifier: BTO:0000047
Parent terms: is a endocrine gland; is a viscus
Child terms with annotated genes: adrenal medulla (4)
